AKAP1
Homo sapiens, miEAA, miRTarBase mature

microRNAs (22):
- hsa-miR-204-5p
- hsa-miR-224-3p
- hsa-miR-3121-3p
- hsa-miR-3652
- hsa-miR-409-5p
- hsa-miR-4430
- hsa-miR-4474-3p
- hsa-miR-4505
- hsa-miR-4699-3p
- hsa-miR-4719
- hsa-miR-4797-5p
- hsa-miR-507
- hsa-miR-520d-5p
- hsa-miR-522-3p
- hsa-miR-524-5p
- hsa-miR-526b-5p
- hsa-miR-557
- hsa-miR-5787
- hsa-miR-6077
- hsa-miR-6842-3p
- hsa-miR-7-5p
- hsa-miR-877-5p
